Salmonella enterica subsp. enterica serovar Typhi: curated Gene Ontology annotations
Source: UniProt-GOA
Evidence codes: EXP inferred from experiment; IDA direct assay; IMP mutant phenotype; IPI physical interaction; ISS sequence or structural similarity

3,4-dihydroxybenzoate biosynthetic process (biological process, GO:0046279)
- aroD (3-dehydroquinate dehydratase): involved in, IDA PMID:24957267

L-glutamate biosynthetic process (biological process, GO:0097054)
- gdhA (NADP-specific glutamate dehydrogenase): involved in, ISS

cell wall macromolecule biosynthetic process (biological process, GO:0044038)
- wecA (Undecaprenyl-phosphate alpha-N-acetylglucosaminyl 1-phosphate transferase): involved in, ISS

cell wall organization (biological process, GO:0071555)
- wecA: involved in, ISS

enterobactin biosynthetic process (biological process, GO:0009239)
- entD (Enterobactin synthase component D): involved in, ISS

fatty acid elongation (biological process, GO:0030497)
- fabG (3-oxoacyl-[acyl-carrier-protein] reductase FabG): involved in, ISS

glycerol metabolic process (biological process, GO:0006071)
- glpK (Glycerol kinase): involved in, ISS

heme biosynthetic process (biological process, GO:0006783)
- hemN (Oxygen-independent coproporphyrinogen III oxidase): involved in, ISS

keto-3-deoxy-D-manno-octulosonic acid biosynthetic process (biological process, GO:0019294)
- gutQ (Arabinose 5-phosphate isomerase GutQ): involved in, ISS

lipopolysaccharide biosynthetic process (biological process, GO:0009103)
- wecA: involved in, ISS

positive regulation of protein localization (biological process, GO:1903829)
- sctB1 (SPI-1 type 3 secretion system translocon protein SctB): involved in, ISS

propionate catabolic process (biological process, GO:0019543)
- prpD (2-methylcitrate dehydratase): involved in, ISS

pyrimidine nucleobase catabolic process (biological process, GO:0006208)
- preT (NAD-dependent dihydropyrimidine dehydrogenase subunit PreT homolog): involved in, ISS

symbiont-mediated hemolysis of host erythrocyte (biological process, GO:0019836)
- hlyE (Hemolysin E): involved in, IMP PMID:12228306

symbiont-mediated suppression of host antigen processing and presentation (biological process, GO:0039588)
- steD (Fimbrial-type adhesion domain-containing protein): involved in, EXP PMID:27832589

2-dehydropantoate 2-reductase activity (molecular function, GO:0008677)
- panE (2-dehydropantoate 2-reductase): enables, ISS

2-methylcitrate dehydratase activity (molecular function, GO:0047547)
- prpD: enables, ISS

23S rRNA pseudouridine(1911/1915/1917) synthase activity (molecular function, GO:0160140)
- rluD (Ribosomal large subunit pseudouridine synthase D): enables, ISS

23S rRNA pseudouridine(2604) synthase activity (molecular function, GO:0160138)
- rluF (Dual-specificity RNA pseudouridine synthase RluF): enables, ISS

23S rRNA pseudouridine(746) synthase activity (molecular function, GO:0160142)
- rluA (Dual-specificity RNA pseudouridine synthase RluA): enables, ISS

3-dehydroquinate dehydratase activity (molecular function, GO:0003855)
- aroD: enables, IDA PMID:24957267

3-deoxy-manno-octulosonate-8-phosphatase activity (molecular function, GO:0019143)
- kdsC (3-deoxy-D-manno-octulosonate 8-phosphate phosphatase KdsC): enables, EXP PMID:25848029

3-hydroxypropionate dehydrogenase (NADP+) activity (molecular function, GO:0035527)
- ydfG (NADP-dependent 3-hydroxy acid dehydrogenase YdfG): enables, ISS

3-oxoacyl-[acyl-carrier-protein] reductase (NADPH) activity (molecular function, GO:0004316)
- fabG: enables, ISS

4 iron, 4 sulfur cluster binding (molecular function, GO:0051539)
- hemN: enables, ISS

5'-3' DNA helicase activity (molecular function, GO:0043139)
- dnaB (Replicative DNA helicase DnaB): enables, ISS

ATP hydrolysis activity (molecular function, GO:0016887)
- dnaB: enables, ISS

D-glycero-beta-D-manno-heptose 1,7-bisphosphate 7-phosphatase activity (molecular function, GO:0034200)
- gmhB (D-glycero-beta-D-manno-heptose-1,7-bisphosphate 7-phosphatase): enables, ISS; enables, EXP PMID:25848029

DNA-binding transcription repressor activity (molecular function, GO:0001217)
- pmrA (Two-component response regulator): enables, IPI with RefSeq:NC_016856.1 PMID:23690578; enables, IMP PMID:23690578

L-aspartate oxidase activity (molecular function, GO:0008734)
- nadB (L-aspartate oxidase): enables, ISS

L-glutamate dehydrogenase (NADP+) activity (molecular function, GO:0004354)
- gdhA: enables, ISS

NAD binding (molecular function, GO:0051287)
- gapA (Glyceraldehyde-3-phosphate dehydrogenase): enables, ISS

NADH dehydrogenase activity (molecular function, GO:0003954)
- preT: enables, ISS

NADH-dependent peroxiredoxin activity (molecular function, GO:0102039)
- ahpC (Alkyl hydroperoxide reductase C): enables, ISS

NADP binding (molecular function, GO:0050661)
- fabG: enables, ISS

UDP-N-acetylglucosamine 4-epimerase activity (molecular function, GO:0003974)
- wcdB (UDP-N-acetyl-alpha-D-glucosaminouronate 4-epimerase): enables, EXP PMID:16800641

UDP-N-acetylglucosamine 6-dehydrogenase activity (molecular function, GO:0047004)
- wcdA (UDP-N-acetyl-D-glucosamine 6-dehydrogenase): enables, EXP PMID:16800641

acetate kinase activity (molecular function, GO:0008776)
- eutP (Probable acetate kinase EutP): enables, ISS

aconitate hydratase activity (molecular function, GO:0003994)
- prpD: enables, ISS

alpha,alpha-trehalose-phosphate synthase (UDP-forming) activity (molecular function, GO:0003825)
- otsA (Trehalose-6-phosphate synthase): enables, ISS

coproporphyrinogen dehydrogenase activity (molecular function, GO:0051989)
- hemN: enables, ISS

diguanylate cyclase activity (molecular function, GO:0052621)
- dgcQ (Probable diguanylate cyclase DgcQ): enables, ISS

exopolyphosphatase activity (molecular function, GO:0004309)
- ppx (Exopolyphosphatase): enables, ISS

fatty acyl-CoA hydrolase activity (molecular function, GO:0047617)
- yigI (Medium/long-chain acyl-CoA thioesterase YigI): enables, ISS

fumarate hydratase activity (molecular function, GO:0004333)
- fumD (Fumarase D): enables, ISS

glutamine synthetase activity (molecular function, GO:0004356)
- glnA (Glutamine synthetase): enables, ISS

glyceraldehyde-3-phosphate dehydrogenase (NAD+) (phosphorylating) activity (molecular function, GO:0004365)
- gapA: enables, ISS

glycerol kinase activity (molecular function, GO:0004370)
- glpK: enables, ISS

glycyl-radical enzyme activating activity (molecular function, GO:0043364)
- nrdG (Anaerobic ribonucleoside-triphosphate reductase-activating protein): enables, ISS

holo-[acyl-carrier-protein] synthase activity (molecular function, GO:0008897)
- entD: enables, ISS
- acpT (4'-phosphopantetheinyl transferase AcpT): enables, ISS

long-chain fatty acid-CoA ligase activity (molecular function, GO:0004467)
- fadD (Long-chain-fatty-acid--CoA ligase): enables, ISS

long-chain fatty acyl-CoA dehydrogenase activity (molecular function, GO:0004466)
- fadE (Acyl-coenzyme A dehydrogenase): enables, ISS

long-chain fatty acyl-CoA hydrolase activity (molecular function, GO:0052816)
- yigI: enables, ISS

magnesium ion binding (molecular function, GO:0000287)
- cof (HMP-PP phosphatase): enables, ISS
- wecA: enables, ISS
- gmhB: enables, ISS

manganese ion binding (molecular function, GO:0030145)
- wecA: enables, ISS

medium-chain fatty acyl-CoA dehydrogenase activity (molecular function, GO:0070991)
- fadE: enables, ISS

medium-chain fatty acyl-CoA hydrolase activity (molecular function, GO:0052815)
- yigI: enables, ISS

methylglyoxal reductase (NADPH) (acetol producing) activity (molecular function, GO:1990002)
- dkgB (Methylglyoxal reductase DkgB): enables, ISS
- dkgA (Putative methylglyoxal reductase DkgA): enables, ISS

phosphatase activity (molecular function, GO:0016791)
- cof: enables, ISS

phosphoenolpyruvate-protein phosphotransferase activity (molecular function, GO:0008965)
- ptsI (Phosphoenolpyruvate-protein phosphotransferase): enables, ISS

phosphotransferase activity, for other substituted phosphate groups (molecular function, GO:0016780)
- wecA: enables, ISS

pore-forming activity (molecular function, GO:0140911)
- hlyE: enables, IDA PMID:12228306

protein binding (molecular function, GO:0005515)
- artA (Pertussis-like toxin subunit ArtA): enables, IPI with UniProtKB:Q8Z6A3 PMID:23842500
- pltB (Bordetella pertussis toxin B subunit 2/3 C-terminal domain-containing protein): enables, IPI with UniProtKB:Q8Z6A4 PMID:23842500
- sctE1 (SPI-1 type 3 secretion system translocon protein SctE): enables, IPI with UniProtKB:P29452 PMID:10051653
- fliC (Flagellin): enables, IPI with UniProtKB:Q9JLF7 PMID:23101627

protein histidine kinase activity (molecular function, GO:0004673)
- envZ (Sensor histidine kinase EnvZ): enables, ISS
- zraS (Sensor histidine kinase ZraS): enables, ISS
- glnL (Sensory histidine kinase/phosphatase NtrB): enables, ISS

protein homodimerization activity (molecular function, GO:0042803)
- hemF (Oxygen-dependent coproporphyrinogen-III oxidase): enables, ISS

protein-exporting ATPase activity (molecular function, GO:0008564)
- sctN1 (SPI-1 type 3 secretion system ATPase): enables, ISS

pyridoxal kinase activity (molecular function, GO:0008478)
- pdxY (Putative pyridoxal kinase PdxY): enables, ISS

tRNA (cytidine(32)-2'-O-ribose)-methyltransferase activity (molecular function, GO:0106339)
- trmJ (tRNA (cytidine/uridine-2'-O-)-methyltransferase TrmJ): enables, ISS

tRNA (cytidine(32)/uridine(32)-2'-O-ribose)-methyltransferase activity (molecular function, GO:0160206)
- trmJ: enables, ISS

tRNA pseudouridine(32) synthase activity (molecular function, GO:0160151)
- rluA: enables, ISS

transaldolase activity (molecular function, GO:0004801)
- talB (Transaldolase B): enables, ISS
- talA (Transaldolase A): enables, ISS

transcription cis-regulatory region binding (molecular function, GO:0000976)
- pmrA: enables, IPI with RefSeq:NC_016856.1 PMID:23690578; enables, IMP PMID:23690578

uridine phosphorylase activity (molecular function, GO:0004850)
- udp (Uridine phosphorylase): enables, ISS

zinc ion binding (molecular function, GO:0008270)
- gmhB: enables, ISS

Gram-negative-bacterium-type cell wall (cellular component, GO:0009276)
- wecA: located in, ISS

bacterial microcompartment (cellular component, GO:0031469)
- pduA (Bacterial microcompartment shell protein PduA): located in, ISS
- eutP: located in, ISS
- pduU (Bacterial microcompartment shell protein PduU): located in, ISS
- eutL (Bacterial microcompartment shell protein EutL): located in, ISS
- eutS (Bacterial microcompartment shell protein EutS): located in, ISS

cell outer membrane (cellular component, GO:0009279)
- ompC (Outer membrane porin C): located in, EXP PMID:8063417
- tsx (Nucleoside-specific channel-forming protein Tsx): located in, ISS
- lptM (LPS-assembly lipoprotein LptM): located in, ISS
- ompF (Outer membrane porin F): located in, EXP PMID:8063417

cytoplasm (cellular component, GO:0005737)
- gdhA: located in, ISS
- udp: located in, ISS
- hemN: located in, ISS
- tyrR (HTH-type transcriptional regulatory protein TyrR): located in, ISS
- glnA: located in, ISS
- zraR (Transcriptional regulatory protein ZraR): located in, ISS
- sdhE (FAD assembly factor SdhE): located in, ISS
- trmJ: located in, ISS
- ompR (DNA-binding dual transcriptional regulator OmpR): located in, ISS
- nrdG: located in, ISS
- panE: located in, ISS
- sctN1: located in, ISS
- rluD: located in, ISS
- copA (Copper-exporting P-type ATPase): located in, ISS
- glnL: located in, ISS
- yigI: located in, ISS
- nadB: located in, ISS
- ahpC: located in, ISS

enterobactin synthetase complex (cellular component, GO:0009366)
- entD: part of, ISS

extracellular region (cellular component, GO:0005576)
- sctB1: located in, EXP PMID:11293481
- sctE1: located in, EXP PMID:11293481

host cell (cellular component, GO:0043657)
- sctE1: located in, EXP PMID:10051653

host cell membrane (cellular component, GO:0033644)
- sctB1: located in, ISS
- sctE1: located in, ISS

membrane (cellular component, GO:0016020)
- entD: located in, ISS

periplasmic space (cellular component, GO:0042597)
- cueO (Multicopper oxidase CueO): located in, ISS
- ugpB (sn-glycerol-3-phosphate-binding periplasmic protein UgpB): located in, ISS
- zraP (Signaling pathway modulator ZraP): located in, ISS
- merP (Mercuric transport protein periplasmic component): located in, ISS
- gsiB (Glutathione-binding protein GsiB): located in, ISS
- rbsB (Ribose import binding protein RbsB): located in, ISS

plasma membrane (cellular component, GO:0005886)
- feoB (Fe(2+) transporter FeoB): located in, ISS
- malG (Maltose/maltodextrin transport system permease protein MalG): located in, ISS
- gdx (Guanidinium exporter): located in, ISS
- corA (Magnesium transport protein CorA): located in, ISS
- entD: located in, ISS
- lldP (L-lactate permease): located in, ISS
- gsiA (Glutathione import ATP-binding protein GsiA): located in, ISS
- phsB (Thiosulfate reductase electron transfer subunit PhsB): located in, ISS
- lsrA (Autoinducer 2 import ATP-binding protein LsrA): located in, ISS
- sirB2 (Protein SirB2): located in, ISS
- envZ: located in, ISS
- pbgA (Inner membrane protein PbgA): located in, ISS
- brnQ (Branched-chain amino acid permease BrnQ): located in, ISS
- thrP (Threonine/serine transporter ThrP): located in, ISS
- ppx: located in, ISS
- aroP (Aromatic amino acid transport protein AroP): located in, ISS
- ugpA (sn-glycerol-3-phosphate transport system permease protein UgpA): located in, ISS
- hisM (Histidine/lysine/arginine/ornithine transport system permease protein HisM): located in, ISS
- gsiD (Glutathione transport system permease protein GsiD): located in, ISS
- bioP (Biotin transporter): located in, ISS
- mdtM (Multidrug resistance protein MdtM): located in, EXP PMID:33983672
- rfc (O-antigen polymerase): located in, ISS
- ulaA (Ascorbate-specific PTS system EIIC component): located in, ISS
- eamB (Cysteine/O-acetylserine efflux protein): located in, ISS
- malF (Maltose/maltodextrin transport system permease protein MalF): located in, ISS
- gsiC (Glutathione transport system permease protein GsiC): located in, ISS
- alx (Manganese exporter Alx): located in, ISS
- citS (Citrate/sodium symporter): located in, ISS
- zraS: located in, ISS
- copA: located in, ISS
- hisQ (Histidine/lysine/arginine/ornithine transport system permease protein HisQ): located in, ISS
- adiC (Arginine/agmatine antiporter): located in, ISS
- leuE (Leucine efflux protein): located in, ISS
- ugpE (sn-glycerol-3-phosphate transport system permease protein UgpE): located in, ISS

protein-DNA complex (cellular component, GO:0032993)
- pmrA: part of, IPI with RefSeq:NC_016856.1 PMID:23690578; part of, IMP PMID:23690578
